ADD3
Homo sapiens, miEAA, NPInter precursor

microRNAs (4):
- hsa-mir-122
- hsa-mir-32
- hsa-mir-411
- hsa-mir-448
